microRNA set: AGCCGGG
Species: Mus musculus
Database: miEAA, miRBase Seed family mature

microRNAs (1):
- mmu-miR-1970c-3p
